Carcinoid Tumor
Homo sapiens, DisGeNET, curated associations

UMLS: C0007095
Class: Neoplastic Process

Associated genes (22):
- MIR155 (microRNA 155): score 0.31; CTD; 1 papers
- MIR222 (microRNA 222): score 0.31; CTD; 1 papers
- MIR409 (microRNA 409): score 0.31; CTD; 1 papers
- MIR10A (microRNA 10a): score 0.30; CTD; 1 papers
- MIR127 (microRNA 127): score 0.30; CTD; 1 papers
- MIR136 (microRNA 136): score 0.30; CTD; 1 papers
- MIR146A (microRNA 146a): score 0.30; CTD; 1 papers
- MIR154 (microRNA 154): score 0.30; CTD; 1 papers
- MIR193A (microRNA 193a): score 0.30; CTD; 1 papers
- MIR224 (microRNA 224): score 0.30; CTD; 1 papers
- MIR30A (microRNA 30a): score 0.30; CTD; 1 papers
- MIR34B (microRNA 34b): score 0.30; CTD; 1 papers
- MIR34C (microRNA 34c): score 0.30; CTD; 1 papers
- MIR302D (microRNA 302d): score 0.30; CTD; 1 papers
- MIR369 (microRNA 369): score 0.30; CTD; 1 papers
- MIR370 (microRNA 370): score 0.30; CTD; 1 papers
- MIR410 (microRNA 410): score 0.30; CTD; 1 papers
- MIR511 (microRNA 511): score 0.30; CTD; 1 papers
- MIR432 (microRNA 432): score 0.30; CTD; 1 papers
- MIR494 (microRNA 494): score 0.30; CTD; 1 papers
- MIR487B (microRNA 487b): score 0.30; CTD; 1 papers
- MIR938 (microRNA 938): score 0.30; CTD; 1 papers
